Organism: Drosophila melanogaster
Source: FlyBase phenotype annotations (phenotypic class, or the anatomical structure affected)

Genes whose perturbation gives this phenotype (10):
- ap (apterous): ap<e>
- ct (cut): ct<K> PMID:15956666
- Delta (delta): Delta<RevF10> PMID:8600026
- Dipr (Distal into proximal): Dipr<1> PMID:6801435
- Dll (Distal-less): Dll<17> PMID:9303541
- hh (hedgehog): hh<h9D> PMID:7958947
- nub (nubbin): nub<2> PMID:9326622; nub<1> PMID:9326622
- Ras64B (Ras oncogene at 64B): Ras64B<Val14> (maternal effect) PMID:2838380; Ras64B<Val14.hs> (maternal effect) PMID:2838380
- salm (spalt major): salm<1> (ectopic) PMID:9753669; salm<1> (ectopic) PMID:9006064; salm<16> PMID:9006064
- tkv (thickveins): tkv<6> PMID:9006069

Further genes annotated to more specific terms (9):
br, l(2)gl, sgg, neur, dally, Poxn, ab, hry, Notum

Phenotype: ventral row of triple row of wing sensilla
Ventral-most row of the triple row bristles composed of approximately 77-79 singly innervated, slender mechanosensory bristles interspersed with approximately 17-20 multiply innervated, recurved chemosensory bristles (Hartenstein and Posakony, 1989).
Identifier: FBbt:00004334
Synonyms: ventral triple row
Parent terms: is a sensillum row; part of triple row of wing sensilla; part of ventral row of wing sensilla
Child terms with annotated genes: ventral triple row bristle (11)
